Organism: Mus musculus
Source: SMPDB, Enrichment Map gene sets
Note: members projected from human orthologs

Genes (8):
- Cad (carbamoyl-phosphate synthetase 2, aspartate transcarbamylase, and dihydroorotase)
- Casp3 (caspase 3)
- Casp7 (caspase 7)
- Dffa (DNA fragmentation factor, alpha subunit)
- Endog (endonuclease G)
- Gzmb (granzyme B)
- Hmgb2 (high mobility group box 2)
- Top2a (topoisomerase (DNA) II alpha)

Pathway: Apoptotic DNA Fragmentation and Tissue Homeostasis
Identifier: SMP0063772
